Set: MP_ABNORMAL_MEIOTIC_SPINDLE_MORPHOLOGY
Species: Mus musculus
Database: MSigDB 2026.2.Mm, Mammalian Phenotype Ontology
Description: an anomaly in the formation of the ellipsoidal (bipolar) collection of fibers visible during nuclear division and cytokinesis responsible for accurate segregation of chromosomes during meiosis
Exact source: MP:0009761

Members (12):
- Btrc (beta-transducin repeat containing protein)
- Cenpv (centromere protein V)
- Exo1 (exonuclease 1)
- Hmmr (hyaluronan mediated motility receptor (RHAMM))
- Katnb1 (katanin p80 (WD40-containing) subunit B 1)
- Mlh1 (mutL homolog 1)
- Mos (Mos proto-oncogene, serine/threonine kinase)
- Patl2 (protein associated with topoisomerase II homolog 2 (yeast))
- Redic1 (regulator of DNA class I crossover intermediates 1)
- Shcbp1l (Shc SH2-domain binding protein 1-like)
- Spast (spastin)
- Trp73 (transformation related protein 73)
